Organism: Homo sapiens
Source: Comparative Toxicogenomics Database

Therapeutic target genes (1):
- F7 (coagulation factor VII): PMID 15595332, 16159073, 18617125, 20172985, 20522813

Marker or mechanism genes (4):
- PLAT (plasminogen activator, tissue type): PMID 11320361, 12230423, 15017018, 15215796, 15557913
- PLAU (plasminogen activator, urokinase): PMID 10392865, 10472989, 10512912, 17308290
- SLC23A1 (solute carrier family 23 member 1): PMID 11984597
- UBIAD1 (UbiA prenyltransferase domain containing 1): PMID 23533172

Disease: Intracranial Hemorrhages
Identifier: MESH:D020300
